GO term: protein-arginine omega-N asymmetric methyltransferase activity
Species: Rattus norvegicus
Database: Gene Ontology annotations
Description: Catalysis of the addition of a second methyl group to methylated peptidyl-arginine. Methylation is on the same terminal nitrogen (omega nitrogen) residue that was previously methylated, resulting in asymmetrical peptidyl-N(omega),N(omega)-dimethylated arginine residues.
Identifier: GO:0035242
Synonyms: protein arginine omega-N asymmetric methylase activity; protein arginine omega-N asymmetric methyltransferase activity
Parent terms: is a protein-arginine N-methyltransferase activity
Aspect: molecular function
Evidence codes: IBA biological aspect of ancestor; IDA direct assay; IEA electronic annotation; ISO sequence orthology; ISS sequence or structural similarity

Genes annotated directly (8):
- Prmt3 (protein arginine methyltransferase 3): enables, IDA PMID:9642256; IEA; ISO
- Prmt6 (protein arginine methyltransferase 6): enables, IEA; ISO
- Prmt1l1 (protein arginine methyltransferase 1 like 1): enables, IEA
- Carm1 (coactivator-associated arginine methyltransferase 1): enables, IEA; ISS; ISO
- Prmt2 (protein arginine methyltransferase 2): enables, IEA; ISO
- Prmt8 (protein arginine methyltransferase 8): enables, IEA; ISO
- Prmt1 (protein arginine methyltransferase 1): enables, IDA PMID:19405910; IDA PMID:8663146; IEA; IBA; 1 more
- Mettl23 (methyltransferase 23, arginine): enables, IEA; ISS; ISO
